Organism: Xenopus tropicalis
Source: Alliance of Genome Resources disease annotations
Evidence codes: IEA electronic annotation

Associated genes (13):
- agtr1 (angiotensin II receptor type 1): marker via orthology, IEA based on AGTR1 (Hsa)
- agtr2 (angiotensin II receptor type 2): implicated via orthology, IEA based on AGTR2 (Hsa)
- ifng (interferon gamma): implicated via orthology, IEA based on IFNG (Hsa)
- igf1r (insulin like growth factor 1 receptor): marker via orthology, IEA based on IGF1R (Hsa)
- LOC100488536 (hepatitis A virus cellular receptor 1 homolog): marker via orthology, IEA based on HAVCR1 (Hsa)
- LOC101732468 (hepatitis A virus cellular receptor 1 homolog): marker via orthology, IEA based on HAVCR1 (Hsa)
- robo2 (roundabout guidance receptor 2): implicated via orthology, IEA based on ROBO2 (Hsa)
- sox17a (SRY-box 17 alpha): implicated via orthology, IEA based on SOX17 (Hsa)
- sox17b (SRY (sex determining region Y)-box 17 beta, gene 1): implicated via orthology, IEA based on SOX17 (Hsa)
- sox17b.2 (SRY (sex determining region Y)-box 17 beta, gene 2): implicated via orthology, IEA based on SOX17 (Hsa)
- timd4 (T cell immunoglobulin and mucin domain containing 4): marker via orthology, IEA based on HAVCR1 (Hsa)
- tnxb (tenascin XB): implicated via orthology, IEA based on TNXB (Hsa)
- upk3a (uroplakin 3A): implicated via orthology, IEA based on Upk3a (Mmu)

Further genes annotated to more specific terms (13):
- hspa1b (heat shock protein family A (Hsp70) member 1B)
- nrip1 (nuclear receptor interacting protein 1)
- chrna3l (cholinergic receptor, nicotinic alpha 3 like)
- mmp9.2 (matrix metallopeptidase 9 gene 2)
- dstyk (dual serine/threonine and tyrosine protein kinase)
- zng1b (Zn regulated GTPase metalloprotein activator 1B)
- lifr (LIF receptor subunit alpha)
- pax2 (paired box 2)
- hspa1l (heat shock protein family A (Hsp70) member 1 like)
- bmp4 (bone morphogenetic protein 4)
- timp1 (TIMP metallopeptidase inhibitor 1)
- tbx18 (T-box 18)
- hsp70 (heat shock 70kDa protein)

Disease: vesicoureteral reflux
A ureteral disease characterized by backward flow of urine from the urinary bladder into the ureter.
Identifier: DOID:9620
Synonyms: vesico-ureteral reflux; vesicoureteral reflux 1; VUR; VUR1
Parent terms: is a ureteral disease; is a bladder disease
Child terms with annotated genes: congenital anomalies of the kidney and urinary tract (13)
